Organism: Homo sapiens
Source: Harmonizome dataset PFOCR Pathway Figure Associations 2024
Set type: pathway
Association: protein-pathway associations extracted from figures in published literature
Measurement: association by literature curation

Genes (11):
- GC (GC vitamin D binding protein)
- SOST (sclerostin)
- IGFBP2 (insulin like growth factor binding protein 2)
- CTNNB1 (catenin beta 1)
- NMU (neuromedin U)
- MSC (musculin)
- GHRH (growth hormone releasing hormone)
- CRH (corticotropin releasing hormone)
- PTH (parathyroid hormone)
- GIP (gastric inhibitory polypeptide)
- NPY (neuropeptide Y)

Gene list: PMC10874461__F5
Pathological mechanisms of osteoporosis induced by diabetes, glucocorticoids, and psychological stress (Pathway Figure Optical Character Recognition, )
Study: PMC10874461
Link: https://pfocr.wikipathways.org/figures/PMC10874461__F5.html
